Term: brain cancer
Species: Homo sapiens
Database: DISEASES (Jensen lab), knowledge channel; confidence from 1 to 5
Description: A central nervous system cancer that is characterized by the growth of abnormal cells in the tissues of the brain.
Identifier: DOID:1319
Synonyms: brain cancers; brain neoplasm, adult; cancer of brain; malignant brain tumour; malignant primary brain neoplasm; malignant primary brain tumor
Parent terms: is a central nervous system cancer; is a Brain Neoplasms
Child terms with annotated genes: supratentorial cancer (11); atypical teratoid rhabdoid tumor (2); high grade glioma (9)

Genes annotated directly (2):
- SMARCA4 (SWI/SNF related BAF chromatin remodeling complex subunit ATPase 4): confidence 5, MedlinePlus
- SMARCB1 (SWI/SNF related BAF chromatin remodeling complex subunit B1): confidence 5, MedlinePlus

Further genes annotated to more specific terms (11):
ERBB2, GLI3, ALK, MYCN, PHOX2B, RB1, KIF1B, LMO1, PRL, AADAC, BARD1
